Melanoma A-375 BTO:0002806 ProteaseMax withCellDebris Rep1
Homo sapiens, Enrichr library ProteomicsDB 2020

Set type: proteins with high abundance in a cell line or tissue by mass spectrometry
Resource: https://www.proteomicsdb.org/

Genes (193):
CASZ1, IMPDH2, H1-2, TWF2, ACY1, LATS1, UBE2N, BSCL2, QDPR, NKAP, HMGA1, ZBTB2, HNRNPL, C15orf40, MAVS, REST, PHF12, GBA1, PLOD3, RCN1, ZHX3, PRKCSH, POLI, STRA6, PXN,
PYGB, UQCRFS1, TOMM7, TNRC18, DENR, ATOX1, SENP6, TOMM6, LYST, FRMD4A, PJA2, HEXIM1, RER1, TNRC6C, SERBP1, BARD1, SIK2, SENP8, TINAGL1, PEX16, FUS, MTAP, KHDRBS1, POMGNT1, AMOTL1,
KIAA1217, MAPK1IP1L, NHSL1, LMNA, GTF2H5, GPRC5A, C1QBP, USP40, IRS2, BCL7B, SOX10, CRTC1, SH3PXD2A, FOXJ3, SPATS2L, UBQLN1, LARP6, BCOR, SLC20A1, CNPY2, PDLIM4, GPR180, CCT4, RPLP0, FMNL3,
GEMIN7, PAK4, FUBP3, DHPS, ADAT1, ITGB8, SRSF2, AHDC1, LMTK2, NES, CA5B, AGO3, SLC35F3, DDX59, IGF1R, MED16, GNAS, FCER1G, HNRNPH1, CGREF1, EVI5, RPL4, ERO1B, ARHGEF40, SLC26A2,
SNX14, PSMD14, ILF2, SCAMP3, RPLP2, LMAN1, ACP6, GTSF1, TTC21B, PPT2, CSPG4, DERL2, STOML2, DYNLL1, CDC37, PHF21A, H2BC26, ALDH1A3, SDF2, RPL29, GPN2, RPL13, LOXL4, WNK4, DPY30,
CSPP1, COL4A2, FARP1, TRERF1, IL13RA2, INPP5F, MANSC1, ARHGAP39, KDM6A, GTF2IRD1, PHC2, HDGF, ANKIB1, EIF4EBP1, TPCN1, CDC42EP3, RPL10A, CNIH4, BOLA2B, SREBF2, COX17, KCTD15, MOCOS, SEC61B, TOR1AIP2,
SPRY4, SLC37A4, YIPF2, MELTF, TTPAL, SNRPE, NDEL1, CMTM7, STARD13, CTHRC1, VIM, MANSC4, HDAC8, FBXO11, RAC1, GSN, PLXNA2, CAPS, SMUG1, RPL12, TBX3, FAAP100, MT2A, RANBP1, SSH1,
EPC1, SH3BGRL3, CLMN, MED27, NUCKS1, S100A1, RGL2, PRAF2, MAGOH, DNAJC6, STX16, CBFA2T2, HPCAL1, AKT3, BTF3L4, CHPT1, ARHGDIA, VAT1L
